Organism: Homo sapiens
Source: Harmonizome dataset GDSC Cell Line Gene Expression Profiles
Set type: cell line
Association: gene-cell line associations by differential expression of gene across cell lines
Measurement: gene expression by microarray

High expression (74):
CHMP2B, CENPQ, HSD3B1, KLHDC3, TMSB4Y, KIF23, VGLL3, TTC33, NIPBL, CYP1A2, ZW10, HMGXB4, USP8, ANKLE2, HEG1, TMOD3, BPGM, ATXN7, ALPP, SLC25A24, NUP160, CDKN2B, PKP2, IRF1, VPS13C,
BNIP2, API5, ADAMTSL4, EFNA1, GOLPH3, BLZF1, PAIP1, HNRNPH2, LRRC1, PRRG1, ZFX, PDZK1, CRIPT, FANCL, FKBP1A, FASTKD3, MAGOH, OLR1, LTBP2, VNN1, TSPAN2, ADAM10, ARPP19, PKN2, MAP6D1,
WDR70, RNF39, PSG6, SPG21, TMEM14B, PSG4, EDN1, FARS2, TAF6L, RTF1, DRAM1, RALGAPB, TRAPPC9, DEK, RYK, MINDY2, CYTH1, NFS1, CST6, SLC15A2, RAP2C, C4BPB, ZNF468, TGFB2

Low expression (532):
AGMAT, ATP10A, HLF, MAML3, IL9R, CD1B, KLF13, DNAI1, PLCB4, HUNK, CSPG4, SCN5A, EPX, RBPJL, LGI2, SLC49A3, PCDH8, ALDH1A2, SLC22A8, LRIG1, SLC5A7, OVGP1, TFF1, CCAR2, RHBG,
HAVCR1, HAPLN2, KIF25, MMP19, PMS2P4, GDF3, DNTT, ADAM20, ADM2, S1PR5, OR2J3, SDC2, TRHR, AOC3, CLEC11A, ACTL6B, MEPE, TBL1X, NKAIN1, ZNF428, MYL2, SH2D3C, CCL1, DKK4, PLA2G5,
VAX2, MLC1, ID2, SPTBN4, KCNA1, ACTL7B, HOXD13, ZIM2, CTNND2, LOC650293, GRIA2, PPP2R2B, FOXH1, LRRC36, ENPP3, IL12B, UTF1, GPR173, DUOX1, GRP, KCNH4, CMKLR1, CA7, LRRK1, GYPE,
SLC7A4, HTR2A, GH1, GLRA2, GDF9, CNTN2, ANXA10, RARRES2, VENTXP1, HOXB1, CA8, TIMM9, EMX1, IGSF6, AZU1, GNB3, R3HDM1, HPS1, TNN, GUCA2A, SEC31B, CCDC81, CCL22, PAPOLB, RPS2,
PLA2G2E, RPS16, PAX8, BHMT, CMTM8, APOBEC3B, ZAP70, LMAN1L, TLX1, TBXAS1, LIM2, SELE, CELA2A, RPL41, B3GALT1, KCNN3, KRT34, SERPINA6, STAB2, SUSD5, SEPTIN4, KLRK1, MAP4K1, ZBTB32, KCND3,
ADAMTSL3, SLC6A2, ANGPT4, DGKQ, RXRG, SSX3, RBP3, TOX3, SLC25A42, RPS15A, CRHBP, PAX7, TESC, SMPX, E2F2, CNTNAP2, RYR3, ARF1P1, VILL, ROS1, SLC1A2, CYP4F3, TXN2, RET, ASPA,
PMCH, SLC26A10P, DARS1, LTB4R2, CORIN, RPS14, AANAT, SCUBE2, HBQ1, SIGLEC5, CDH20, CCDC87, SLC22A2, FEZF2, ACTG2, IGFBP1, PLA2G2D, SLC38A4, KRT37, PPFIA2, AQP8, SLC6A5, IGLC2, ADAM30, SNTB1,
LORICRIN, STK32B, DMP1, FGF9, PVALB, TAAR2, OXT, ADAM23, SEMA3G, ATP8B3, KIR2DS2, EIF2B4, ARHGAP6, PRSS2, RPLP0, HLA-DQA1, SLC17A3, TNNI3, CD53, CYP2C8, CNGA3, RPS17, CEACAM21, SSX2, GNAT3,
ASGR2, CD7, SCRG1, CA12, RASL12, SYT13, RABEPK, IGHG1, NLGN3, SERPINA5, DLK1, MXRA5, RPL32, AKR1C4, INA, MAPK8IP2, TPSAB1, TPT1, NEFH, UPB1, TEKT2, BCAN, ZBTB16, PKD2L1, DNAJA4,
RPL38, PKLR, IL3RA, HPD, DPF1, TCP11, PLLP, CTSW, ADGRB1, NEUROG2, HOXD12, SNCA, TIMP3, KIR2DS3, TCAP, NGFR, CPNE6, PPBPP2, HBZ, PGBD5, CACNA1H, MMP16, CEACAM4, REN, SLC8A2,
PTGIR, APOBEC3A, MEP1A, IGKC, EFCC1, KCNJ16, ABCC8, SCN1A, PNOC, VTN, CABP1, PRRX2, TRGV5, PNLIPRP1, SFTPD, KLK15, ARC, DOC2B, RPL23A, INSL6, HUWE1, GRM5, COX5B, ZNF536, CD8A,
GNGT1, CGREF1, HLA-DQB1, TNNC2, CAMK2B, CCKBR, VSNL1, SERHL2, SFTPB, CAMK2A, RPS27, IGF2, CNN1, GPR31, CTRB2, GPR65, MAP3K10, FSCN2, LCK, LPIN1, GPR132, NXF3, ALPL, NOL4, ID4,
RPL13A, KIAA1614, CCKAR, KIR2DS1, CACNA2D2, TAF9B, TNFSF14, SLC6A7, OBP2A, GPR32, HNF4A, DPT, RPL9, KCNJ6, GAS7, ADRA2A, KLK1, GNE, COX7A1, ZNF157, OPLAH, PPP3CC, PRDM8, SNU13, GJA4,
NCALD, AMOT, RPS18, IGFBP2, FARP2, NAT8B, PRDM16, AEBP1, FRZB, CAB39L, SIX3, GREM2, BST1, BRDT, VNN3P, GALR1, PLCB2, DDC, NKG7, PITPNM3, GJB4, EIF1, PIWIL2, EVI2A, HTN1,
SCN10A, TCL1A, ARSF, SRY, HSPB3, GGT1, LRRC17, HSPB7, SMPD3, RPL7, KIR2DL5A, SEMA5A, TNFSF8, CD33, TSPO2, CACNB1, RPL31, SACK1E, ZNF671, NCKAP1L, WNT16, CXCL14, ZMIZ1, PAH, AGPAT4,
POF1B, ACHE, LMO3, YWHAQ, DNASE1, MGAT5, SCN2B, SNCB, ANGPTL3, XCL2, EEF1A1, MYBPH, CTF1, NIN, TPO, RNF126P1, RPL27A, MUC3B, CD38, CELA3A, DRD4, GRB10, SLC13A4, EIF3K, CDH9,
SV2C, NFIX, HSD17B3, WWOX, RPS7, C8A, ITIH4, NXPH3, AKR1C2, CHSY1, ZIC1, IKZF1, EIF4A2, LTBP4, FBRS, CITED1, UBXN4, NAP1L3, P2RY4, RPS24, PPFIA3, LCE2B, RPS19, HMGCS2, GABRG3,
SOX5, NRTN, COLEC11, PCSK2, BIN2, GPRC5C, MAPKBP1, ABCC6, COL5A3, HNF1B, G6PC1, KCNIP1, KCNK2, ECE2, FAIM2, TYROBP, RPL22, RPL30, KAT8, GRAP2, GRIA4, FCER2, KRT33B, RPL14, RPL12,
MAPT, APOC3, BRSK2, MS4A1, RAPGEF3, COX6B1, CYP46A1, HSPB2, NUDT11, EMCN, MYH7B, TCL1B, FMO1, MYL4, LIN7A, CD320, OPRD1, RPS12, CCN5, FETUB, PRDM11, KCNV1, CAMTA1, RPS10, CHRNB4,
PLTP, ELANE, UBA52, PTCH2, MS4A5, HBBP1, RUNX1T1, HTR1B, ABCA6, TREML2, DEPTOR, SOX3, MPPED1, SCNN1B, GPER1, NTNG1, PSD, XPO6, SMAD9, RPL3, CSH2, GMFB, BEAN1, LHX3, PDE1B,
CPEB1, TNS1, MCF2, ZNF576, HESX1, ARTN, TRPM3, AP3B2, ERN1, CD1D, CLEC1B, GSTA4, KERA, HECW1, ATXN3L, TSPAN32, GZMM, C9, TRPC7, PDC, GCM2, MYOG, LILRA5, RNF43, ATOH1,
OSGIN1, HIF3A, AZGP1, HSD11B1, MMP12, PTP4A3, PDCD1

Gene set: 647-V
